Curated Gene Ontology annotations of one organism
Evidence codes: ISS sequence or structural similarity

mitochondrial inner membrane (cellular component, GO:0005743)
- MT-CYB (Cytochrome b): located in, ISS

Organism: Lepilemur ruficaudatus
